Organism: Homo sapiens
Source: ChEA3 tissue library, upper GI
Content: genes co-expressed with the factor in samples of this tissue

Co-expressed genes (300):
KLF3P1, RPL23AP91, KCTD9P5, COP1P1, RP11-142L4.3, MYO5BP3, RPL12P24, RP11-351E7.2, P2RX2, RP11-463J7.3, RP11-582E3.4, HMGA1P3, EMBP1, PLEKHA8P1, RPS24P13, RPSAP53, RPL3L, RP11-777B9.4, RP11-1109M24.13, CLBA1, AC013267.1, RP11-130L8.3, CCDC177, SALL3, RP1-191J18.65,
MTCO1P53, PCDHA6, KB-1396H2.2, RNF113A, SLC25A12, HRH1, SSX13P, KCNIP2, RSPH10B2, PRR18, MVB12B, GREP1, OLIG2, ZCWPW2, MEOX1, RBM15, OTX1, ZNF276, IFT22, ATP1B4, NME6, FAM185A, SOX1, AC006042.8, SNX12,
SPIRE1, ISM1, RP11-734E19.1, C11orf97, FAM86FP, NPM1P8, ANKRD49, TUBBP5, ENPEP, FOXE1, RBBP8NL, GOLGA6L1, C7orf25, CAT, ZZZ3, PLEKHS1, NEFH, RP11-182N22.7, ANKRD18DP, RHBDD1, HCCS, MBLAC2, SMYD4, NGF, SCGB2A1,
SLC36A3, RP11-460N11.2, CYP4F12, PON2, SLC25A4, FBXO16, RER1, B4GALT2, RP11-16F15.2, CD19, GCSHP5, SLC12A5, SH2D4A, AKT2, HIGD1B, EVI5, C22orf46P, CLRN1, PTDSS2, CATSPERH, NOXRED1, POLG, WDR7, EIF1AXP1, EPGN,
KLHDC9, ZNF90P3, DCTPP1, CAVIN4, RBMY2FP, MEIG1, RP11-461G12.2, DRC3, ZNF513, LRRTM3, COG4, NPM1P33, SUGCT, CNIH2, DHODH, TMCO1, MESP2, EXO5, KMO, SF3A3, NEBL, ELOCP33, COX6B1P4, MAD2L1BP, SGCA,
LOC102724560, PLEKHG7, PEX14, SLC35B1, DOK3, SIX1, STYXL1, ANKRD65, CATIP, APEX1, ACKR2, GCSH, EDA, DCAF8L2, ASPHD2, SEC14L4, CDAN1, TSEN2, RBP7, WWP1, GXYLT1, PPAN, ZBTB14, MAP3K2, ABCD4,
ZNF444, GGT6, COQ10A, CMPK1, CCDC30, NTPCR, VPS51, PPP6R1, JOSD2, MRPL40, F8A1, LRRC43, RP11-157L3.11, ATP7A, SRP19, NLRP2, TUFM, NDUFAF8, B9D2, CBS, RRP1, CR392000.1, SDHAF1, KIAA0319, KCNK1,
DAPP1, SORD2P, FUT2BP, ZNF133, AC013474.4, C1orf52, AVEN, VWCE, FAM32A, FAIM, FLT1, IRAK1BP1, SWI5, IVD, AGGF1P8, KIF6, PHEX, RRP12, ZFP92, STK32C, LRR1, B9D1, SLC6A14, ABCC8, LRRC1,
SLC25A1, TULP3, CCDC13, SEMA3B, HELQ, BLZF1, ARL6IP4, TMPRSS4, PTOV1, GATAD2A, PUF60, ADORA2B, UBE2G2, CCDC38, PMVK, ENPP6, GLOD4, RP11-318C24.1, PDK3, AGPAT4, DTWD1, PSMB8, GGA3, DNAJC30, DHRS12,
SMOC1, MST1, FAM86B3P, DDX41, MRPS14, NCBP1, UPK3B, MACROD1, SLC39A10, TEKT1, VGLL1, PDCL3, SAXO2, ARL8A, AGA, CCDC107, RP11-49K24.6, NCKIPSD, BAK1, IDH3A, SMIM22, RNF121, RHNO1, PCDH19, NUDT12,
CRIPTO, SEC61A1, FIZ1, STX4, CFAP298, TNK1, GRIK3, YJU2, AC008072.1, RCOR1, PNLIPRP1, SIM1, ZBTB42, DCAF11, ARPC1A, WIZ, NUCB1, RMND5A, MAPKAP1, ARPC4, RP11-449H3.3, RRP15, FAAH2, IMMP1L, NBL1,
PSMB7, RP11-629F19.1, EEF1B2P6, ZBED8L, LRRC3, LTO1, FSTL4, RPS3AP25, COP1, OBSL1, KIF21B, BAG2, UQCRB, TSLIG3B, CTCF, AP2A2, SEC23B, NADSYN1, ADIRF, PHF13, AP1S3, BIN3, AC005281.1, EPHX2, FDXR

Transcription factor: ZNF784 (zinc finger protein 784)
